microRNA set: regulation of synaptic transmission, GABAergic (GO:0032228)
Species: Mus musculus
Database: miEAA, GO Annotations indirect mature

microRNAs (84):
- mmu-miR-344d-3p
- mmu-miR-669o-3p
- mmu-miR-669e-3p
- mmu-miR-466j
- mmu-miR-148a-3p
- mmu-miR-466o-3p
- mmu-miR-495-3p
- mmu-miR-466m-5p
- mmu-miR-19b-3p
- mmu-miR-342-3p
- mmu-miR-137-3p
- mmu-miR-466q
- mmu-miR-23a-5p
- mmu-miR-466f-3p
- mmu-miR-224-5p
- mmu-miR-18a-5p
- mmu-miR-128-3p
- mmu-miR-223-3p
- mmu-miR-155-5p
- mmu-miR-486a-5p
- mmu-miR-374b-5p
- mmu-miR-20a-5p
- mmu-miR-3473a
- mmu-miR-466m-3p
- mmu-miR-362-3p
- mmu-miR-494-3p
- mmu-miR-696
- mmu-miR-207
- mmu-miR-24-3p
- mmu-miR-19a-3p
- mmu-miR-466f-5p
- mmu-miR-143-3p
- mmu-miR-1949
- mmu-miR-466h-3p
- mmu-miR-15a-5p
- mmu-miR-1192
- mmu-miR-669m-5p
- mmu-miR-217-5p
- mmu-miR-410-3p
- mmu-miR-301a-3p
- mmu-miR-149-5p
- mmu-miR-26b-5p
- mmu-miR-669c-3p
- mmu-miR-466h-5p
- mmu-miR-34b-5p
- mmu-miR-425-5p
- mmu-miR-3572-3p
- mmu-miR-205-5p
- mmu-let-7b-5p
- mmu-miR-362-5p
- mmu-miR-369-3p
- mmu-miR-7b-5p
- mmu-miR-365-3p
- mmu-miR-9-5p
- mmu-miR-335-3p
- mmu-miR-126a-5p
- mmu-miR-758-3p
- mmu-miR-21a-5p
- mmu-miR-152-3p
- mmu-miR-181a-5p
- mmu-miR-687
- mmu-miR-568
- mmu-miR-301b-3p
- mmu-miR-467f
- mmu-miR-329-3p
- mmu-miR-6516-3p
- mmu-miR-103-3p
- mmu-miR-216a-5p
- mmu-miR-672-3p
- mmu-miR-26a-5p
- mmu-miR-377-3p
- mmu-miR-466i-3p
- mmu-miR-669a-3p
- mmu-miR-214-3p
- mmu-miR-142a-5p
- mmu-miR-669a-3-3p
- mmu-miR-344e-3p
- mmu-miR-145a-5p
- mmu-miR-144-3p
- mmu-miR-499-5p
- mmu-miR-324-3p
- mmu-miR-669f-3p
- mmu-miR-541-5p
- mmu-miR-17-5p
